# Abnormal Breathing Pattern MP:0001951

Organism: Mus musculus
Source: Enrichr library MGI Mammalian Phenotype Level 4 2024
Set type: genes associated with a phenotype
Resource: http://www.informatics.jax.org/

Genes (37):
Atp7a, Chrng, Cpeb2, Dhcr7, Dscam, Eps15l1, Fbln1, Fgfr3, Foxp3, Fscn1, Fstl1, Fzd3, Gja1, Grin1, Gsc, Itpa, Kat2a, Kif5a, Mafb, Mcm2, Mecp2, MIR199A2, Msx1, Muc5b, Nalcn,
Ndufs4, Nos1, Ntrk2, Olig2, Phox2b, Ppme1, Ptges3, Robo3, Slc27a4, Slc6a9, Tlx3, Ttl
